Organism: Homo sapiens
Source: Harmonizome dataset Reactome Pathways 2024
Set type: pathway
Association: protein-pathway associations from curated pathways
Measurement: association by literature curation

Genes (13):
- ARSA (arylsulfatase A)
- ARSB (arylsulfatase B)
- ARSD (arylsulfatase D)
- ARSF (arylsulfatase F)
- ARSG (arylsulfatase G)
- ARSH (arylsulfatase family member H)
- ARSI (arylsulfatase family member I)
- ARSJ (arylsulfatase family member J)
- ARSK (arylsulfatase family member K)
- ARSL (arylsulfatase L)
- STS (steroid sulfatase)
- SUMF1 (sulfatase modifying factor 1)
- SUMF2 (sulfatase modifying factor 2)

Set: The activation of arylsulfatases
Link: https://reactome.org/PathwayBrowser/#/R-HSA-1663150
